Gata6 (GATA binding protein 6) (part 2 of 2)
Mus musculus, TFLink, small- and large-scale evidence

Targets, continued:
H4c1, Itpka, Uso1, Dhx8, Krtap3-2, Mertk, Scrn2, Gpr85, H2bc4, Isca1, Trpc4ap, Get4, Recql, Eif6, Smad3, Slc30a3, Rnf103, Samd10, Psmb8, B3galnt1, Il1rl1, Soat1, Igkv1-117, Aurka, Tifa,
Wdr45, Nudcd1, Get1, Cdc42se1, Slc4a3, Fgfbp3, Rnf43, Nipal4, Far1, Epha4, Fbp1, Shroom4, Cnot2, Ccdc159, Kif21b, Ccdc136, Pknox1, Rps6, Ppp3r1, Prdm4, Ddx20, Mrpl9, Ikbkb, Epb41l4b, Usp47,
Elp5, C130073F10Rik, Dctn2, Chek2, Fbxo10, Lpar5, Tkt, Aatf, Mapk6, Fiz1, Zfp623, A730049H05Rik, Lrp11, Stat3, Atad5, Hnrnpdl, Selenoi, Tm9sf3, Col15a1, Prrc2a, Sdc1, Becn1, B4galt1, Gbf1, Cuedc2,
Trav14-1, Cdc14b, H2aj, Tango2, Elac1, Arhgap24, Il33, Cimip4, M6pr, Tmprss11e, Krt33a, Mta2, Ythdc2, Mapkapk2, Ttll7, Rfc1, Syt8, Dazap1, Ctsa, Ptbp1, Gm13547, Rnft1, Elmo3, Serpinb10, Cdadc1,
Nt5m, Cetn4, Zfp282, Ciz1, Abtb2, Pyroxd1, Taf4b, Sf3b2, Bin1, 9530068E07Rik, Ahctf1, Lsp1, Lrit3, Fam53b, Arfgap1, Pafah1b1, Ier3, Mindy1, Igsf8, Hoxa3, Phf8, Zfyve19, Tmprss11f, Adrm1, Rbm12,
Qars1, Noct, Perp, Rdm1, Pomt1, Fah, Scd1, Wipf2, Camsap1, Atf6, Sack1g, Fra10ac1, Rab11fip5, Trnp1, Plpp5, Scarb1, Gm8094, Prkce, Ube2i, Wwtr1, Mettl24, Litaf, Zfp169, Rad54b, Acsm1,
Jak1, Fbxl19, Sdhd, Dpm2, Psg27, Ube4b, Arid1a, Rnf31, Peds1, Phactr4, Slc7a7, Adamtsl5, Morc3, Gm20662, Ppfibp1, Mettl16, Sh2b2, Tmem100, Jak2, Flii, Slc39a1, Stx16, Grn, Dnajc12, Sh3rf2,
Letm2, Tbc1d1, Spag11, F3, Nagpa, Hycc1, Lrrfip2, Phospho2, Cwc22, Sirt2, Scd3, Ctnnal1, Btbd8, Arrdc1, Ehbp1l1, Ltbp1, Sacm1l, B4galt4, Dnai1, Jup, Calu, Sumf2, Tmem86a, Cdk5rap2, Mrpl21,
Timmdc1, Prpf40a, Armc1, Traf7, Cxcl13, AA986860, Cdan1, Cstad, Stra6, Cdc42ep5, Dennd1b, Nos1, Tprkb, Sh3rf1, Prickle4, Bcorl1, Mkln1, Cela1, Kiaa0100, Nxn, Tamalin, Tpm1, Tex14, Alox8, Ube2q2,
Angptl8, Pgk1, H2ac11, Ssh1, Ppp1r18, Sp4, Rrm2, Zfp82, Itga2b, Prkg2, Bpifc, Sigmar1, Brinp3, Cnot12, Asl, Dhx40, Hnrnpc, Ccrl2, Psmd9, Vmn1r203, Mlh1, Snrpg, Fam114a2, Rere, Mab21l3,
Rps12, Rbm25, Lpcat2, Plppr2, Atf1, Ephb2, Gsn, Rassf10, Pnkp, Mast2, Actn4, Cdkn1a, Accs, Kptn, Katnbl1, Myzap, Bmpr1b, Acad9, Nop53, Nktr, Exosc10, Phf12, Foxj3, 3110018I06Rik, Cpd,
Plekha5, Gjb3, Gjc2, Izumo1, Spp1, Frrs1, Stk25, Tlnrd1, Zfp668, Dtwd2, Nbeal1, Cxcl5, Kpna4, Kash5, Brd10, Wdr73, Npc1, Emb, Vps72, Ltbr, Slc25a29, Lrrn4cl, Aldh16a1, Garnl3, Kcng2,
Cic, Yae1d1, Tmem151a, Ttc33, Pabpc4, Hagh, Kel, Tigar, Adamts3, Stat6, Prrc2c, Vps52, Trim13, Psme2, Cep120, Bod1, Tcp11l2, Bsn, Banp, Rbx1, Slc7a6, Hexb, Calhm5, Naa40, Pafah1b3,
Txnl1, Scnn1a, Ubald2, Uchl1, Rnf10, Vav3, Yipf3, Ccdc107, Zfpm1, Cald1, Ttc17, Hmox1, Fermt1, Zpld1, Myc, Zfp553, Ccdc117, Cts3, Klhl22, Xpo5, Camk2d, Mrps17, Chadl, Dtx4, Cpsf6,
Ttc39a, Tns1, Pla2g2d, Zg16, Ydjc, Gstm2, Rps9, Ppdpf, Fosl2, Gm42878, Zc3h11a, Cep76, Zfand3, Cask, Gm11042, Rprd2, Mettl21a, Epb41l5, Rras2, Med28, Stk38, Dmxl1, Xpo7, Ank1, Mfsd12,
Slc22a7, Asprv1, Clns1a, Aqp7, Ube2l6, Rab5a, Rasa2, Sntb2, Phykpl, Med11, Nek8, Abca3, Tnfsf9, Otud4, Erln, Rdh5, Ahcy, Lama3, Ccdc126, Clps, Ak6, Polh, Sec62, Ctsf, Xrcc1,
Emp1, Cacna1g, Osbpl3, Dock10, Ehd4, Capn10, Nherf1, Nherf4, Inka2, Mon1b, Enc1, Srsf11, Gtf2b, Axl, Ermp1, Ugcg, Ctsb, Slco5a1, Cpm, Med1, Atp6v1g1, Snx22, Ptp4a2, Ctdsp2, Mtus1,
4933424G06Rik, Mrps25, Ring1, Polr2e, Cd81, Shroom3, Xrn1, Pard6b, Ube2f, Ltn1, Gsdma2, Nckap5, Ppp2ca, Nme9, Jade2, Eif1ad10, Eci2, Srsf1, Mthfsd, Prr11, Ripk1, Mkrn2, Flg2, Arl4d, Sirt4,
Rbm39, Spg7, Ppox, Zfp646, Zfp386, Gramd1b, Tbce, Mapk10, Dhx9, Cth, Col9a2, Spink10, Shb, Toe1, Trappc2b, Uhrf2, Slk, Gtpbp1, Map4k2, Ogfod1, Rab21, Prn, Zcchc24, Pofut4, Utp15,
Gnpat, Zbtb5, Atad1, Atxn2, Mon2, Mill1, Gnptg, Sptb, Mars2, Pdcd4, Irf6, Larp4, Ergic2, Inip, Sgms2, Prrt2, Gsto1, Bach1, Mlana, Kctd13, Ctag2l1, Isoc2a, Hipk3, Map6, Pip5k1a,
Grap2, Hamp, Pgm3, Rdh12, Golga1, Edrf1, Ncbp3, Mrpl28, Ehd3, Fchsd1, Chordc1, Edem3, Kctd11, Ube2e3, Vps37b, Aldoa, Asb7, Eef2k, Pak1, Adgrg5, Nt5c3b, Ubtd2, Trip12, Syk, Akirin1,
Osbpl1a, Tmem65, Hjurp, 1700109H08Rik, Cggbp1, Mks1, Cbfb, Gucd1, Fchsd2, Mrpl52, Zfp981, Atp6v0e2, Pi15, Pcid2, Zfp689, Glrx5, Mief2, Rmnd1, Fsbp, Snx1, Cntd1, Retreg3, Rab23, Zfp473, Casq2,
Lmo7, Ppp2r5a, Ccnf, Secisbp2, Isyna1, Ap2a2, Washc1, Incenp, Srp19, Spring1, Stx8, Stk36, Batf2, Gfpt1, Endou, Mrpl11, Slc30a10, Prdm9, Yes1, Atp6v1a, Zfp982, Atat1, Art4, Tmem253, Nrp2,
Ifngr1, Sar1a, Tjp2, Atg7, Api5, Rbm27, Chka, Vangl1, Sgms1, Pithd1, Rapgef3, Smim7, Tet3, Thumpd3, Strap, Lrrk1, Ormdl2, Hoxc8, Necap1, Pam16, Kcnk13, Tigit, Zfp692, Dmkn, Cdkl3,
Scyl1, Krt6a, Atp5mc2, Got2, Cyb5b, Pfas, Rnf115, Pstpip2, Aplf, Eif4g1, Cog8, Aaas, Ifrd1, Eif2s1, Zfp800, Iars2, Xbp1, Gla, Znhit2, Hnrnpk, Kmt5b, Raph1, Spcs2, Wnt5b, Alg12,
Ppp1r11, Poldip3, Ulbp3, Arhgef37, Prr9, P4ha1, Padi6, Fbxo5, Ppm1d, Sema3a, Kdm1b, Nhlrc3, Cd5l, Vps33b, Paqr7, Tomm70a, Canx, Apeh, Serpina3g, Matr3, Polr2j, Ms4a1, Carf, Stard3, Ivd,
Cpne1, Commd4, Stag1, 2010315B03Rik, Ap2b1, Inca1, Bok, Med7, Col2a1, Polg2, Dennd6a, Prdm1, Tapbp, Cdx2, Maea, Clcn1, Alyref2, Ddx25, Atad2b, Ptbp2, Fam187b, Guca2a, Tab1, D2hgdh, Wdr35,
Cpeb3, Rangap1, Tsc22d2, Parp11, Neurl2, Map1s, Tmem237, Sdr16c5, Josd2, Ptprh, Zbtb37, Hnrnph3, Sema3g, Gm11175, Oard1, Herc3, Lnx1, Ubr5, Rcan1, Vhl, Zswim2, Cisd1, Fkbp15, Anxa7, Dnlz,
Cdca5, Mdn1, Ctdsp1, Bmp7, Hnrnpd, Trim39, Smpd1, Rnf141, Ubb, Axin2, Zfp790, Atg101, Mff, Psmb2, Hyou1, Pawr, Or5af1, Tnfaip8, Lipg, Hgd, Vgll4, Inpp4a, Scand1, C1s1, Pms2,
Dstn, Trim47, Eogt, Atp5pb, Sucla2, Dnajc11, Eci1, Marchf7, Dmtn, C2cd3, Echs1, Zfp157, Slc2a3, Erlin1, Tubg1, Epb41, Gltp, Serf2, Immp2l, Tuba8, Zfp580, Bmf, Ndel1, Nup93, Zfp180,
Sprr2h, Hoxd8, Ddit3, Diaph2, Tef, Rpa3, Ccdc85b, Tnfaip2, Ppp6r1, Txndc16, Ptcd3, Zcchc7, Trp73, Slc25a12, Dennd6b, Xxylt1, Mt2, Fbxo40, Ythdc1, Birc2, Slc2a1, Ndufa7, Smurf1, Kat6b, Rnasel,
Sgta, Tob2, Gamt, Sec23ip, Smg8, Sytl3, Krt32, Gm527, Chek1, Bsg, Orc3, Stx6, Zfp456, Gpd2, Ppa1, Nox1, Zscan21, Tmem63c, 4930519P11Rik, Mdh2, Wnt9b, Phf13, Adtrp, Mtch1, Dhx33,
Zfp703, Prlr, Agrp, H2ac22, Ginm1, Gm973, Atp6v1d, Phxr4, Zp3, Mtres1, Hbegf, Cd109, Klf7, Pfkp, Tmem101, Kcnq1, Nfkbiz, Gcfc2, F2rl1, Mindy2, Msi2, Cdc5l, Trim14, Pomt2, Adnp,
Gm21981, Pfkfb4, Birc5, Baz1b, Fam221a, Uspl1, Itpa, Zfp846, Prkar2a, Lrch1, Fam3c, Trpa1, Luc7l2, Sos1, Rad23a, Cenpb, Herpud2, Sin3a, Pxmp2, Acp3, Dnase1l3, Phkg2, Zfp696, Acsl3, Sgpp1,
Dars1, Plekhj1, Plekha4, Wdsub1, Nup205, Cxcl16, Tasor, Brpf3, Rpia, Ereg, Fam185a, Cited2, Cyp4f15, Armh3, Ly6e, Slc39a9, Uba3, Cenps, Pigv, Sh2d4b, Cfap298, Wdr46, Cox16, Pmpcb, Eno2,
Capns1, Pdk1, Rapgefl1, S100a9, St6galnac6, Lmntd1, Ankra2, Zfp566, Cr1l, Dynlt2b, Sphk2, Ssu72, Abhd15, Spsb2, B3gnt3, Mgat1, Snhg16, Hmg20b, Spryd4, Lcor, Osbpl5, Ercc6, Gpx4, 1810024B03Rik, Ddx59,
Mvd, Tm7sf3, Jsrp1, Ap4m1, Oxsr1, Tmem60, Prpf31, Synj1, Rnf39, Mfhas1, Zbtb21, Ube2b, Hist1h2ap, Ahsa1, Ppp1r3f, Ndufaf1, Map3k7, Serpina3i, Jmjd6, Mcf2l, Col18a1, Ankrd35, Adgra3, Chmp3, Pxylp1,
Il15ra, Rps15, Supv3l1, Ncaph2, Pdlim4, Gpatch3, Ptk6, Dusp5, Rbbp8nl, Tsen2, Gm21985, 2610021A01Rik, Madd, Cux1, Ccdc89, Gmeb2, Cimip3, Wnt9a, Lin54, Phkb, Pfn1, Fkbp8, Eps8l1, Cnga3, Kctd12,
Usp32, Stk4, Tmem80, Rnf126, Mad1l1, Nsun2, Gcc1, Anapc5, Arhgef2, Cenpa, Fat1, Tnfrsf23, Vwa1, Zeb2, Zfp655, Ctnna3, Abca12, Carhsp1, Serpine1, Fhdc1, Trim24, Mdk, Tnni1, Mtfp1, Pola1,
Fbrs, Gpr137c, Babam2, Akap11, Tuba4a, Sh2b3, Rtkn, D8Ertd738e, Gm6569, Ssc5d, Itgb1, Abt1, Gmps, Mapre2, Urm1, Lonrf1, Eif4a1, Tmub1, Mmaa, Pla2g12a, Ppp1r12a, Uqcrb, Zdhhc21, Sfn, Osgin1,
Zbtb26, Cpa6, Prepl, Entpd7, Trappc9, C3ar1, Isg20, Lgals12, Rps7, Chd3, Emp2, Tk2, Nfxl1, Dffa, Mdm4, Bnip3l, Dhx16, Fpgs, Timm8b, Exo5, Mat2b, Arhgdib, Letm1, Tsn, Plekhg3,
Gjc1, Psma5, Ahcyl2, Lipn, C2cd2, Ahdc1, Mrpl17, Polr3b, Gramd2a, Efr3a, Ado, Jmjd7, Xpo6, Sgk1, Ralgapb, Trex2, Nfkbie, Gga3, Rae1, Ehd1, Mef2a, Ercc6l2, Slc68a1, Tmem208, Sh3bgrl2,
Spry1, St6galnac2, Mapkapk5, Cela3a, Gbp4, Man1b1, Vamp8, Crebzf, Jmjd8, Sec61a1, Pole2, Adap2, Lcn2, Agk, Chd2, Tor2a, Cert1, Setdb2, Cmpk1, Galk2, Mast3, Gsdme, Tspan9, Nmd3, Nucleolin,
Lima1, Srp68, Dpagt1, Fhip2a, Fbxo21, Idua, Stam, Psen2, Gpatch8, Sftpc, Arl15, Thrsp, Ect2, Snx11, Chd1, Haspin, Ndufs5, Tmem209, Baiap2, Gas7, Crebl2, Skap2, Tnfrsf18, Smad5, Enpp3,
Pax2, Ano10, Rnf111, Hdac4, Fgfr1op2, Emc4, Polr1has, Setd1b, Zfp949, Farsa, Cyrib, Frmd4b, Crem, Bmpr2, Serpinb6c, Vopp1, Zfp746, Selenos, Entpd6, Hdgfl3, Gpr39, Wwox, Cep350, Chrm3, Uqcrq,
Zbtb45, Pgam5, Trmt1, Gatad2a, Tmsb4x, Phc2, Vps25, Tmsb10, Polr1c, Eif4g2, 9130213A22Rik, Nans, Mmp11, Tcf3, Prr12, Ccl11, Nr1d2, Lmbrd1, Ube4a, Sepsecs, Igfbp6, Phf24, St3gal2, St3gal4, Tubb5,
Cd274, Fggy, Gtpbp2, Pgd, Stx5a, Hspa4, Gnal, Hk1, Thyn1, Tmem230, Hspa9, Akt1s1, Dhx38, Bola1, Psmd13, Sar1b, Eci3, Tspyl1, Etfa, Prdm15, Slc6a3, Ssmem1, Pus1, Coq8a, Pcna,
Lrrc51, Gdpd1, Wnk4, Ugdh, Epb41l1, Snai2, Oit3, Dzip3, Eps8l2, Uba7, Efnb1, Or13a19, Zfp143, Btbd3, Crtc3, Zwilch, Srfbp1, Sp2, Srebf1, Kras, Lgals3, Gm20431, Exoc8, Bfsp2, Gm20715,
Bacc1, Sec61g, Rbpj, Coq9, Arhgef18, Ifrd2, D3Ertd751e, Mylk3, Ndc80, Nepn, Zc3hav1, Coq3, Hsdl2, Arpc5, Pla2g12b, Slc25a39, Rbm38, Mov10, Tcim, Tfam, Lrpap1, Slmap, Mbd5, Acer1, Tmem129,
Tfcp2, Kctd15, Wdr26, Sptbn1, Pip5k1c, Crk, Pkdcc, Map4k4, Irs2, Entpd5, Polr1f, Naa15, Rab10, Arid5a, Depdc5, Zfp652, Dhodh, Zfp820, Krr1, Fasn, Med26, Adrb1, Arhgdig, Fanca, Gm11110,
Scd4, Ggnbp2, Crlf3, Atp13a4, Cenpv, Cyp4f17, Mrpl12, Ica1, Zbtb24, Ccni, Mcc, Wbp4, Acp6, Mmab, Ss18l1, Cdipt, Aftph, Ash2l, Ptprn, Serinc4, Txnip, Osbpl7, Vgll3, Lancl1, Fgf3,
Zfp963, Tnrc6c, Espn, Syp, Hnrnph2, Dusp6, Ccnd2, Pccb, Zdhhc6, Tbc1d7, Ints5, Dnajb11, Rpl41, Actr5, Glb1l2, Gm10797, Fbxo34, Selenof, Ciao2a, Ggt1, Zfp277, Rap2b, Coq5, Slc16a13, Rasgrp3,
Serinc1, Hlcs, Atosb, Cmah, Oxct1, Gdi2, Anxa2, Zfp341, Helq, Spryd7, Mrpl16, Nkx2-1, Exoc6b, Naa16, Mettl23, Ankrd54, Rell1, Atp6v0a1, Cdc23, Ints10, Fam169b, Chic2, Slco2a1, Por, Fndc7,
Phf1, Desi1, Plcg1, Or9s15, Fgfbp1, Ndufaf7, Gng7, Il1a, Gm11172, Krt5, Akip1, Ebf2, Acrbp, Arhgap10, Pcolce, Ppp2r3d, Ogdh, Abr, Fdxr, Traf3ip2, Tatdn2, Aptx, Slc17a5, Slc45a4, Atp8a1,
Net1, Prpf38a, Pdss1, Polm, Lrriq1, Ttc14, Dmac2, Thbs3, Khdrbs1, Pgam1, Elp2, Ppp6r3, Ostc, Kif23, Traip, Rpl19, Gba1, Rgs12, Rpl9, Yif1a, Helz2, Shh, Zkscan5, Lemd1, Siae,
Slc17a4, Zfp715, Nap1l4, Stn1, Upk3a, Tlk2, Rasal2, Setd5, Insl6, Arsb, Kif2c, Pglyrp1, Zfp579, Ntn3, Psma7, Tal1, Gpatch4, Mrps30, Aldh1l1, Klf11, Rpl27, Rps27a, Rnf121, Odad4, Aldh2,
Cyp17a1, Fam193a, Mtfr1, Rnf224, Pld2, Srd5a1, Lrp12, BC016579, Kif20b, Hexim2, Bbx, Dmap1, Psd4, Asxl2, Prkag2, Xrra1, Paip1, Mocos, Eif4e2, Tpk1, Laptm4a, Kdm5b, Tmem109, Asb15, Ctsl,
Gtf2a1, Zfpl1, Nek9, Lins1, Wdfy1, Gpr87, Atp13a1, Hnrnpa3, Nisch, Ints6, Hspa5, Cul4a, Vcam1, Folr1, Slc37a1, Carinh, Sesn3, Pramel12, Nmbr, Pdcl, Phf7, Tnk2, Kif15, Tor3a, Mvb12a,
Ddias, Rdh16f1, Ist1, Mrps18b, Spata17, Mcu, Mtf2, Hibadh, Vwa3b, Spag9, Kmt2a, Tgm1, Smim19, Fxyd3, Nop14, Map7d1, Aup1, Map3k10, Myo1g, Mrpl44, Clpx, Ubl4a, Gm14412, Jun, Fadd,
Coro1b, Oasl2, Drg1, Lgals8, Kdm3a, Metrnl, Prnd, Zfp90, Xntrpc, Lpl, Mospd3, Ldlrap1, Kbtbd4, Ccdc77, Rps6kb2, Zfp148, Cldn1, Tnnc1, Vipas39, Borcs7, Gna11, Pex12, Prkrip1, Tab3, Zfand4,
Rnpc3, Treml4, Rps6kb1, Zfhx2, Arrb2, Strip1, Trdv4, Tlr3, Wnt5a, Proser1, Cpped1, Actl6a, Ube2m, Golga4, Ints14, Plekhb2, Ppp3cc, Traf4, Clta, Ampd3, Txndc11, Sp140l2, S100a2, Rtn4, Evpl,
Zranb1, Cdin1, Ranbp1, Cnot4, Cnot6l, Kif7, Crtc2, Actb, Tbc1d24, Tcaim, Krtap9-20, Nuf2, Rasal1, H2ac8, Ska2, Srgap1, Ipmk, Osbp2, Slc6a8, D630036H23Rik, Dynap, Gsr, Rbm6, Tob1, Podnl1,
H6pd, Zmynd8, Cnot1, Arrb1, Slc22a19, Fank1, Zfp236, Kctd5, Metap1, Ppp1r7, Ndufb2, Prorp, Trex1, Dipk1a, Sh3bp5l, Cep70, Dnaaf19, Mccc1, Heatr5a, Nus1, Ccnj, Kat6a, Alg10, Cop1, Mrpl30,
Bclaf1, Tent5d, Hectd1, Pdcd11, Rwdd3, Sh2d3c, Slc23a2, Sft2d2, Mt1, Atf7ip, Mesd, Midn, Ramac, Celf3, Vps13a, Wdr89, Cnnm4, Abhd18, Cd38, Smcp, Slc44a1, Slc25a40, St6gal1, Kcnk2, Polr2c,
Malt1, P2ry4, Tsc22d3, Slc33a1, Slc18a1, Psmb9, Etl4, Acsl4, Myo18a, Macf1, Dgat1, Serbp1, Gm10959, Necap2, Rc3h2, Dlg5, Ikbkg, Tmem132c, Dtymk, Blcap, Tnfrsf4, Arhgap1, Tmc6, Hspb1, 9130008F23Rik,
Casp9, Pde4b, Dctn3, Ccdc120, Epc1, Nasp, Spns3, Gins3, Kirrel1, Tex2, Mia2, Tspan33, Sesn1, Acbd4, Best3, Ces1d, Mcoln1, Afmid, Tnfrsf9, Rraga, Ddx41, Fam120c, Ndufc1, Gask1b, Lrrfip1,
Phactr1, Orc4, Foxk2, Aqp3, Dvl3, Mgst2, Birc6, Pip4p2, Ivns1abp, Aida, Arhgef40, Rec114, Klhl28, Akr1c19, Prex1, Crybg3, Glo1, Cstdc1, Tbx3, Slc9a1, Kbtbd8, Cecr2, Cmtm1, Casp8ap2, Dok2,
Dnajb4, Ints13, Cct2, Dnpep, Cby1, Cox19, Cdc42ep4, Uros, Hnrnpl, Aar2, Sh3tc1, Terf2, Mecom, Ifi27l2b, Ndufa11, Col17a1, Lrig1, Hnf4a, Wsb2, Laptm4b, Pbx4, Brox, Isl1, Or13a28, Akap13,
Ssbp2, Bcas1, Tmem229b, Rpl35a, Mpi, Usp37, Cc2d2a, Ddx52, Ttc32, Paip2, Cela2a, S100a11, Tmem125, Bhlhe41, Krcc1, Myh6, Abcf3, Pigq, Ap5s1, Gaa, Pet100, Map3k5, Plekhm3, Mri1, Rab3il1,
Cdk20, Numb, Mthfd2, Traf1, Myl6, Inafm1, Selenoh, Hyal1, Eif4a2, Mrps5, Sys1, Ehmt2, Or6k2, Garre1, Gm42420, Orm1, Snrpc, Son, Fnbp4, Iqcg, Nsmce1, Pigx, Prpf4b, Map3k2, Coxfa4,
Uqcrc1, Dag1, Zfp451, Hnrnpa1, Fbxl4, Srrm2, Txnl4a, Acsm5, Snx4, Ankrd7, Enthd1, Il22b, Mylk, Nup85, Herpud1, Gab1, Rptor, Usp53, Abhd8, Ttc4, Tbc1d10b, Srprb, Pcyox1, Arhgef17, Ncoa6,
Abcf2, Tmprss4, Akr1b8, Eno1, Mroh7, Rtel1, Psmc6, Glrx, Gcc2, Rmp64, Gclm, Ptpn4, Edn1, Srcap, Or5b24, Mob3b, Ocrl, Krt17, Dpep3, B9d2, Cnksr1, Cfap36, Arf2, Apip, Zbtb49,
Cct8, Fli1, Xrcc2, Itm2b, Aqp8, Pdzd2, Mbtd1, Ugt1a1, Tsku, Chchd5, Cpa4, Zng1, Rhbdf1, Rbsn, Dip2b, Lrrc8a, Fam124b, Zwint, Slc39a8, Zfp141, Plac1, Atp6v1e1, Poglut1, Lrwd1, Snai3,
Mpv17l, Tars3, Mfn2, Six1, Gm49948, Zcchc2, 6430550D23Rik, Rcor1, Cfap97, Trappc6a, Gk5, Bltp1, Ankib1, Il22ra1, Ccdc61, Lgalsl, Mpeg1, Irak2, Cdkn2a, Homer1, Rabggtb, Stard10, H1f2, Mest, Prkca,
Mtarc2, Tnfrsf22, Mex3c, Nsf, Zfp639, Rbm19, Trim11, Akr1e1, Fgf22, Tgif2, Smim30, Aebp2, Zfp207, Ankfy1, Mid1ip1, Ppa2, Asb1, Entrep3, Gip, Aco2, Tmem40, Prdx3, Gga1, Ddr1, Med30,
Mrps33, Ttc23l, Pttg1ip, Btaf1, Banf1, Arhgef10l, Krtap10-34, Brd7, Scamp5, Rpe, Mettl1, Dusp16, Sil1, Stom, Atp1b3, Ywhaq, Myo7a, Lce6a, Eapp, Dsg3, S100a3, Sec31b, Ammecr1l, P2rx4, Nat10,
N4bp2, Cd24a, Slc25a25, Pxdn, Cks2, Pdcd6ip, Cdk11b, Phip, Usp28, BC024978, Vstm5, Mif4gd, Cep55, Pagr1a, Ddx19a, Serpinb2, Cul3, Dyrk3, Yeats2, Tcaf1, Ifnar2, Rab27a, Mix23, Nr3c2, Sh3glb2,
Cyth1, Gpn3, Apbb2, Slc20a2, Ybx2, Ankrd22, Zfyve16, Gadd45g, Epha2, Ccnd1, Lbr, Mau2, Foxo4, Atp5mk, Srpk1, Syt12, Zdhhc24, Lmo2, Aldh3b1, Ppat, Baz2b, Psmc4, Skil, Nab1, Zfp46,
Kdm7a, Cdca7, Nav2, Slc6a7, Ppp4c, Setd1a, Ube2q1, Krt15, Npl, Cdc42bpg, Wdr12, Flna, Guk1, Rap1a, Atp6v1h, Osgep, Vdac1, Zfyve27, Tnks, Ddc, Ing3, U2surp, Nrdc, Adam12, Asxl1,
Nudt7, Vmac, Tpx2, Rtf1, Srp9, Epgn, Flnb, Skp2, Dnajb2, Il11ra1, Mynn, Sftpd, Frk, Pctp, Polr1g, AY358078, Trim7, Socs3, Lmbr1l, Dpm3, Agfg1, Diaph3, Creld1, Nck1, 4921513I03Rik,
Mocs2, Pcyt1b, Clic1, Itgb3bp, Ctbp2, Vegfd, Thap4, Stx1a, Ssh2, Rusc1, Or10aa1, Dhrs1, Akt1, Cep85, Large2, Tmod2, Inpp5j, Cyp4f13, Dcaf15, Pcbp1, Nox4, Fbxo25, Ptp4a1, Agpat1, Spata31e2,
Rplp0, Ifitm10, Sucnr1, Trbv21, Nedd1, Mrps12, Mat1a, Bloc1s4, Dcaf12, Klhl11, Cc2d1a, Ackr3, Cdk12, Ppfia1, Isy1, Haus2, U2af1, Il6, Hic1, Ly6g6c, Myadm, Brd4, Aig1, Hoxb6, Tnfrsf1a,
Plaur, Clec12b, Zscan26, Lars2, Elmod3, Olfml3, Ikzf2, Mrpl33, Etfbkmt, Calm3, Skp1, Mus81, Plekha1, Rnasek, Kazald1, Syne2, Mysm1, Ep400, Sclt1, Atl3, Tpt1, Srarp, Dusp9, Klhdc9, Arhgap18,
Taf4, Dhcr24, Rexo5, Phldb1, Hdac1, Acp5, Mamstr, Cobll1, Ccdc146, Stard4, Nptn, Edem2, Pde12, Akap10, Zfyve9, Hivep2, Stx4a, Cldn4, Lca5, Klk9, Map2k2, Abtb1, Dennd4b, Nhsl1, Hrc,
Sf3a2, Msh5, Anxa4, Tspyl2, Ppard, Ccar2, Tgfbr3l, Haus6, Antxr2, Rhd, Pik3c2g, Mef2c, Snap29, Arhgap26, Szt2, Dbi, Ctbp1, Plekha3, Cep295, Ccdc9b, Brd2, Atp11c, Mrgpre, Sfpq, Slc28a2,
H2ac4, Sema3b, Anapc15, Thrap3, Rfxap, Sugp2, Zfp383, Serpinb1a, Il6st, Ap1g1, Wnk1, Cip2a, Rassf2, Atg2a, Mblac2, Wdpcp, Kdm6b, Thoc6, Grhpr, Slc41a2, Eef1g, Arid3a, Spa17, Mc5r, Ppp4r1,
Speg, Deaf1, Elavl1, Cela3b, Polr2f, Corin, Lmf2, Nabp2, Robo3, Zranb3, Ppp1r8, Snrpa, Man1a2, Lrrc42, Spata20, Snapc2, Rnf208, Faf1, Tsen54, Tmem63a, Acsbg1, Clec16a, Cyp51, Foxred2, Lrp10,
Ankrd24, Lmnb1, Usp45, Sort1, Rpl4, Gas2l1, Col4a2, Ints1, Eml6, Cog1, Ccdc73, Pemt, Myocd, Cobl, Jarid2, Sike1, Ptpa, D5Ertd579e, Rfc2, Cep97, Or5a3, Sertad4, Mat2a, Fam219a, Ubqln4,
Atg4d, Tpcn2, Csnk2a2, Chn2, Pkn3, Tmem179b, Tyro3, Irf7, Parvb, Gkn1, Trpm2, Dcp1a, Cep112, Mtmr10, Smpd5, Tmem39a, Rap2a, Cep68, Nek7, Ipo4, Trbv12-2, Tbc1d17, Gart, Eprs1, Havcr2,
Sec22c, Vkorc1, Pdlim1, Tbcd, Snx5, Ccar1, Rpl7, Kmt2b, Bid, Naa12, Sec61b, Fitm2, Cstf3, Taf8, Fancd2, Olfm3, Rcan3, Naxe, Vsig10, Gm9958, Cnnm3, Rtl6, Pdgfra, Pex3, Aldh9a1,
Txnrd1, Zmym3, Plod1, Nefh, Hmgn2, Saxo2, Ddt, Mpc2, Kctd18, Kdm2b, Ogg1, Txnrd2, Enpep, Dedd, Or51r1, Zcchc8, Fam53c, Rnps1, Ing5, Tmem50b, Zfp276, Klhdc10, BC025920, Gna12, Psmg3,
Avil, Simc1, Als2cl, Mgat4a, Ifi204, Ssbp1, Bloc1s5, Depdc1b, Slc25a27, Nadsyn1, Rars1, Fnip2, Trp53inp2, Fbxo33, Rbp2, Chp1, Acss2, Mak16, Cep57l1, Syne3, Pask, Edem1, Pskh1, Ercc1, Smn1,
Pinlyp, Ltf, Limk1, Sars2, Mras, Cpa1, Lrrc24, Pdlim2, Zbtb17, Cript, Rexo2, Rhbdl2, Bcl10, Wwc2, Tagln2, Btg3, Zfp112, Nherf2, Fam187a, Smyd4, Taf1b, Tom1l1, Tmem11, Fez2, Setd2,
Cpox, Dstyk, Ms4a4c, Mepce, Spdl1, Otud6b, Pm20d2, Ephb3, Cnot8, Defb28, Neurl4, Gck, Aif1, Sf1, Zdhhc7, Wdtc1, Olr1, Tbc1d9b, Grpel2, Tfpt, Cox11, Liat1, Slc39a10, Upk3bl, Acsf3,
Gcnt2, Mlxip, Cab39, Itgb5, Tcea2, B430218F22Rik, Msmo1, Fkbp14, Gtf3c3, Slc12a4, Picalm, Mta1, Vmn1r4, Slco4a1, Pard3, Usp2, Zfp1, Naprt, Krt73, Gins2, Rev1, Armh2, Engase, Hint3, Itgal,
Smarcd3, Mcph1, Tmem167, Slc2a9, Arl6, Gne, Cilk1, Bcl3, Gm21969, Rlim, Tmem268, Ttll9, Nr0b2, Bhlha15, Pdcd2l, Scin, Exoc1, Arhgef5, Ccna2, Yju2, Bod1l, Mms19, Maskbp3, Or7a39, Dgat2,
Efl1, Zc2hc1a, Aspscr1, Cyren, Xpnpep2, Rab11a, Cdc37l1, Arhgef12, Tbrg4, Gtf2ird2, Fcgrt, Kcnj4, Ap1ar, Spaca7, Lysmd2, Cox7c, Dnaja3, Rhoq, Dsc1, Ddah2, Magohb, Mrpl51, Kmt5a, Lrrc59, Pop4,
Glipr1l2, Tomm40l, Mycbp, Aip, Ciart, Dhx34, Fbxo11, Map2k6, Vps28, Fbxo9, Myo1c, Hars2, Ddhd1, Mrpl53, Ccdc17, Inf2, Rps27, Cbx5, Atxn7l2, Lims1, Supt4a, Urgcp, Rint1, Ninl, Zfp426,
Nfkbib, Trmt13, Ero1a, Lyrm7, Clpb, Tpr, Hars1, Phtf2, Arf6, Mis12, Ypel2, Pop5, Psmd5, Gm28044, Ptbp3, Gtpbp4, Dsg1a, Nup107, Gtf2h5, Ubash3b, Il4, Tpgs1, Pbld1, Plgrkt, Upf2,
Mtg1, Slc14a1, Gm4491, Marchf2, Eps8, Rai14, Qsox2, C2cd2l, Mtpap, Armc9, Mitd1, Vps18, Ccdc68, Gin1, Cfap73, Ctsm, Tmbim1, Taf9, Ankrd1, Cln8, Fam149b, Stk40, Alkbh4, Tulp2, Arpc3,
Ap5b1, Rsbn1l, Zfp414, Mettl21c, Zc3h12c, Trmt10c, Use1, Slc39a6, Eif3d, Dhrs7, Tasp1, Mcam, H3c1, Uchl3, Polq, Cyth3, Kdm1a, Garin1a, Myg1, Bcar3, Csf1, Slc25a11, Avpi1, C8g, Noc2l,
4930442H23Rik, Tcea1, Rhno1, Tia1, Actg1, Mapk1ip1l, Cog2, Orm3, Cbx2, Snrnp25, Atp6v1f, Vmn1r52, Chmp1b2, Abhd17c, Rpl24, Hdac7, Cdk4, Eed, Mpzl1, Cnn2, Gstm1, Cul5, Polr3gl, Grik2, Rhof,
Atf3, Acy1, Xrcc3, Atp5pd, Riok3, Ly6d, Tprn, Fam229b, Pnn, Rsad1, Snrk, Erc1, Dst, Eif4e, Cox7a1, Sftpa1, Rbbp7, Sft2d1, Ndufs4, Vps9d1, Kcnh7, Mrpl47, Rab3b, Dhx32, Rpap3,
Dus1l, Iqank1, Elf5, Lrrn4, Wtap, Eif1, Klhl2, AI606181, Zfp94, Vax2, Tm2d1
